Organism: Homo sapiens
Source: Harmonizome dataset GeneRIF Biological Term Annotations
Set type: biological term
Association: gene-biological term associations from literature-supported statements describing functions of genes
Measurement: association by literature curation

Genes (200):
ABCB1, ACP1, ACTN1, ACTN4, ADCY3, AGRN, AKT1, ALB, ANGPT1, AOC3, APLN, ARHGAP1, ASH1L, ATM, ATR, AURKB, BCL2, BMPR2, BRAF, BRCA2, BSG, C1QBP, CAPN3, CAV1, CBX2,
CCL18, CCNB1, CCR2, CCR5, CD209, CD34, CD55, CD8A, CDCA5, CDH1, CDH5, CDK1, CDKN1B, CDYL, CHTF18, CITED2, CKAP2, CLEC4M, CNGA3, CNGB3, CRP, CSPG4, CTCF, CTCFL, CTNNB1,
CTNND2, CTSD, CXCL10, CXCL12, CXCL13, CXCL14, CXCL8, CXCR4, CXCR5, CYP19A1, DAZL, DDX11, DUOX2, DUSP1, DUSP4, DUT, EFNB2, EIF3H, ENPP2, EPHB4, ERO1A, ESCO2, ESR2, ESRRA, ETV6,
FEN1, FGF2, FGFR2, FLT1, GATA1, GC, GDF15, GH1, GJA1, GJA4, GLA, GNAS, GNMT, GRM3, GRN, GZMB, H2AX, HCN1, HDAC3, HLA-G, HMGA2, HNF4A, HOOK2, HRAS, IDO1,
IGF2, IL12A, IL18, IRF3, IRF7, ITGA5, ITGB6, KDM1A, KLF13, KLF5, KLF9, KRAS, LGALS1, LIMA1, LTB, LTF, MAD1L1, MAD2L1, MAGEA11, MARK2, MBD1, MBP, MDM2, MIR10B, MIR214,
MKI67, MMP1, MMP9, MUC4, MX1, MYC, MYO5B, MYOCD, MYOD1, ORAI1, PAEP, PAK1, PAK4, PALLD, PAPSS1, PCNA, PCSK5, PIK3CG, PML, POU2F2, POU5F1, PRKDC, PTEN, PTGS2, PTP4A3,
PTPN2, PVR, RAB11A, RAB11FIP2, RAB8A, RAP1A, RARA, RB1, RBPJ, REST, SKP2, SLC25A13, SLC25A5, SLX4, SNRPE, SOD1, SP100, SP110, SPAST, SPHK1, SSRP1, STAT1, STX2, SUV39H1, TAOK1,
TEK, TERC, TERT, TFAP2C, TGFB1, THBD, TLR3, TM9SF4, TNF, TNFRSF6B, TNFSF11, TOPBP1, TP53, TSC22D1, TTI1, TTI2, TTK, VEGFA, VHL, XBP1, ZBP1, ZFP36, ZNHIT1, ZNRF1, ZNRF2

Gene set: establishment
